Organism: Homo sapiens
Source: miEAA, GO Annotations indirect mature

microRNAs (117):
hsa-let-7b-5p hsa-let-7c-5p hsa-miR-1-3p hsa-miR-1180-5p hsa-miR-1226-3p hsa-miR-124-3p hsa-miR-1295b-5p hsa-miR-142-5p hsa-miR-144-3p hsa-miR-146a-3p hsa-miR-1538 hsa-miR-16-5p hsa-miR-182-5p hsa-miR-1827 hsa-miR-185-5p hsa-miR-1910-3p hsa-miR-1912-3p hsa-miR-193a-3p hsa-miR-193b-3p hsa-miR-2115-5p hsa-miR-23a-3p hsa-miR-23b-3p hsa-miR-2467-3p hsa-miR-26a-5p hsa-miR-296-3p
hsa-miR-301a-5p hsa-miR-301b-5p hsa-miR-3121-3p hsa-miR-3123 hsa-miR-3133 hsa-miR-3191-5p hsa-miR-320a-3p hsa-miR-324-3p hsa-miR-324-5p hsa-miR-339-5p hsa-miR-3612 hsa-miR-3622a-3p hsa-miR-3622b-3p hsa-miR-374a-5p hsa-miR-377-5p hsa-miR-378a-5p hsa-miR-3919 hsa-miR-3921 hsa-miR-4252 hsa-miR-4257 hsa-miR-4476 hsa-miR-4524b-3p hsa-miR-4528 hsa-miR-455-3p hsa-miR-4653-5p
hsa-miR-4695-5p hsa-miR-4733-3p hsa-miR-4745-3p hsa-miR-4750-3p hsa-miR-4766-5p hsa-miR-4781-3p hsa-miR-4793-3p hsa-miR-548a-5p hsa-miR-548ab hsa-miR-548ad-5p hsa-miR-548ae-5p hsa-miR-548ak hsa-miR-548am-5p hsa-miR-548ap-5p hsa-miR-548aq-5p hsa-miR-548ar-5p hsa-miR-548as-5p hsa-miR-548au-5p hsa-miR-548av-5p hsa-miR-548ay-5p hsa-miR-548b-5p hsa-miR-548bb-5p hsa-miR-548c-5p hsa-miR-548d-5p hsa-miR-548h-5p
hsa-miR-548i hsa-miR-548j-5p hsa-miR-548k hsa-miR-548l hsa-miR-548o-5p hsa-miR-548w hsa-miR-548y hsa-miR-5571-5p hsa-miR-559 hsa-miR-5590-3p hsa-miR-567 hsa-miR-605-5p hsa-miR-6077 hsa-miR-6079 hsa-miR-6086 hsa-miR-615-3p hsa-miR-645 hsa-miR-6499-3p hsa-miR-650 hsa-miR-6511a-3p hsa-miR-6511a-5p hsa-miR-6511b-3p hsa-miR-6516-5p hsa-miR-652-3p hsa-miR-654-3p
hsa-miR-665 hsa-miR-6740-3p hsa-miR-6807-5p hsa-miR-6828-5p hsa-miR-6840-3p hsa-miR-6876-5p hsa-miR-7-5p hsa-miR-7112-5p hsa-miR-7114-3p hsa-miR-744-5p hsa-miR-769-5p hsa-miR-8054 hsa-miR-8065 hsa-miR-92b-3p hsa-miR-935 hsa-miR-9500 hsa-miR-96-5p

microRNA set: positive regulation of sodium:proton antiporter activity (GO:0032417)
